Organism: Homo sapiens
Source: Orphanet rare diseases and associated genes

Associated genes (1):
- ABCC8 (ATP binding cassette subfamily C member 8): disease-causing germline mutation(s), PMID:11018078 PMID:25733449

Disease: Autosomal dominant hyperinsulinism due to SUR1 deficiency
A form of congenital diazoxide-sensitive diffuse hyperinsulinism due to ABCC8 variants and characterized by hypoglycemic episodes that are usually mild, escaping detection during infancy, and usually have a good clinical response to diazoxide. The autosomal dominant hyperinsulinism usually has a milder phenotype when compared to that resulting from recessive potassium (K-ATP) channel mutations.
Identifier: ORPHA:276575
Parent terms: is a Diazoxide-sensitive diffuse hyperinsulinism
